# Perennial Allergic Rhinitis

Organism: Mus musculus
Source: Rat Genome Database disease ontology annotations
Evidence codes: IEP expression pattern; IMP mutant phenotype; ISO sequence orthology

Inflammation of the mucous membrane of the nose similar to that found in hay fever except that symptoms persist throughout the year. The causes are usually air-borne allergens, particularly dusts, feathers, molds, animal fur, etc.

Genes annotated directly (31):
- Adipoq (adiponectin, C1Q and collagen domain containing): ISO PMID:19725899
- Alb (albumin): ISO from CTD PMID:19389874
- Alox5ap (arachidonate 5-lipoxygenase activating protein): ISO PMID:19364335
- Cat (catalase): ISO PMID:20493834
- Ccl2 (C-C motif chemokine ligand 2): ISO PMID:9865755
- Ccr2 (C-C motif chemokine receptor 2): ISO PMID:17982926
- Ccr5 (C-C motif chemokine receptor 5): ISO PMID:17982926
- Cd40 (CD40 antigen): IMP PMID:20226305
- Cd86 (CD86 antigen): ISO PMID:17088138
- Chia1 (chitinase, acidic 1): ISO PMID:20422678
- Egr1 (early growth response 1): ISO PMID:19833116
- F2rl1 (F2R like trypsin receptor 1): ISO PMID:17727088
- Gstp1 (glutathione S-transferase, pi 1): susceptibility, ISO PMID:17181111
- Hmox1 (heme oxygenase 1): ISO PMID:16540907
- Icam1 (intercellular adhesion molecule 1): IEP PMID:19968652; ISO PMID:19047814
- Ifngr1 (interferon gamma receptor 1): ISO PMID:12851715
- Il13 (interleukin 13): ISO PMID:8520776
- Il17a (interleukin 17A): severity, ISO PMID:19226302
- Il18 (interleukin 18): susceptibility, ISO PMID:16406079
- Il1a (interleukin 1 alpha): ISO PMID:14533660
- Il1r1 (interleukin 1 receptor, type I): ISO PMID:18637763
- Il2 (interleukin 2): ISO PMID:17608155
- Il4 (interleukin 4): ISO PMID:21171297; ISO PMID:9237816 | treatment, ISO PMID:15329007
- Il5 (interleukin 5): ISO PMID:22186238
- Mmp2 (matrix metallopeptidase 2): ISO PMID:19786210
- Mmp9 (matrix metallopeptidase 9): ISO PMID:19786210
- Nos3 (nitric oxide synthase 3, endothelial cell): ISO PMID:18086269
- Nr3c1 (nuclear receptor subfamily 3, group C, member 1): ISO PMID:20185258
- Pparg (peroxisome proliferator activated receptor gamma): ISO PMID:17116814
- Ptgs1 (prostaglandin-endoperoxide synthase 1): ISO PMID:19364335
- Tbxa2r (thromboxane A2 receptor): treatment, ISO PMID:15247523

Identifier: DOID:9003657
Synonyms: nonseasonal allergic rhinitis
Parent terms: is a allergic rhinitis
